Organism: Danio rerio
Source: Alliance of Genome Resources disease annotations
Evidence codes: IEA electronic annotation

Associated genes (9):
- cyp19a1a (cytochrome P450 family 19 subfamily A member 1a): implicated via orthology, IEA based on CYP19A1 (Hsa)
- ptger2a (prostaglandin E receptor 2a (subtype EP2)): implicated via orthology, IEA based on Ptger2 (Rno)
- nos1 (nitric oxide synthase 1 (neuronal)): marker via orthology, IEA based on Nos1 (Rno)
- cyp19a1b (cytochrome P450 family 19 subfamily A member 1b): implicated via orthology, IEA based on CYP19A1 (Hsa)
- tgfb1a (transforming growth factor, beta 1a): marker via orthology, IEA based on Tgfb1 (Rno)
- mapk1 (mitogen-activated protein kinase 1): marker via orthology, IEA based on Mapk1 (Rno)
- gjb8 (gap junction protein beta 8): marker via orthology, IEA based on Gjb2 (Rno)
- gja1b (gap junction protein alpha 1b): marker via orthology, IEA based on Gja1 (Rno)
- bnc2 (basonuclin zinc finger protein 2): implicated via orthology, IEA based on BNC2 (Hsa)

Further genes annotated to more specific terms (13):
htr2ab, col1a1a, htr2aa, ngfb, hif1ab, optn, col1a1b, adra1ab, ngfa, sod2, elna, mmp20a, hif1aa

Disease: urethral obstruction
Partial or complete blockage in any part of the URETHRA that can lead to difficulty or inability to empty the URINARY BLADDER. It is characterized by an enlarged, often damaged, bladder with frequent urges to void.
Identifier: DOID:12577
Synonyms: obstruction of urethra; urethral obstructions
Parent terms: is a urinary tract obstruction; is a urethral disease
Child terms with annotated genes: bladder neck obstruction (15)
